# CORO1C

Organism: Homo sapiens
Source: miEAA, miRTarBase mature

microRNAs (26):
- hsa-miR-651-3p
- hsa-miR-4766-5p
- hsa-miR-19b-2-5p
- hsa-miR-30a-5p
- hsa-miR-218-5p
- hsa-miR-19b-1-5p
- hsa-miR-146a-3p
- hsa-miR-1199-5p
- hsa-miR-6079
- hsa-miR-514b-3p
- hsa-miR-1301-3p
- hsa-miR-375-3p
- hsa-miR-6751-3p
- hsa-miR-6828-5p
- hsa-miR-671-5p
- hsa-miR-1-3p
- hsa-miR-19a-5p
- hsa-miR-203b-3p
- hsa-miR-6807-5p
- hsa-miR-125a-5p
- hsa-miR-514a-3p
- hsa-miR-6513-3p
- hsa-miR-7158-3p
- hsa-miR-6124
- hsa-miR-4694-3p
- hsa-miR-2052
